PMC6754502-41598 2019 50051 MOESM3 ESM.xlsx-Br Thermoneutral LPS-Gene Symbol IRF6
Homo sapiens, Enrichr library Rummagene transcription factors

Study: PMC6754502
Set type: gene sets mined from supplementary tables of open-access papers
Resource: https://rummagene.com/

Genes (160):
HYAL2, CERCAM, LOXL3, NXN, TIFA, SH3GLB2, ZPLD1, EHD2, FGB, RAPGEF3, EGFL7, CLDN1, CDC42EP1, ST3GAL4, RAMP2, TNIP3, BIRC2, MDFI, SOX18, EEPD1, KIRREL1, GEM, EBF3, CHST4, MTSS2,
MAP3K15, PLSCR1, AFAP1L1, JCHAIN, ANXA8L1, TLCD3A, MAP3K8, MFAP2, ATF3, MEOX2, IL11RA, TTPA, TNFSF11, KANK3, ABLIM3, TMEM144, RETSAT, FABP3, RFLNB, TYRO3, ITIH5, NLGN3, SHANK2, PHLDB1, RIPK3,
PI16, AADAC, DSG2, TWIST2, ESAM, EVA1B, C1QTNF6, IL4I1, MFGE8, HOPX, DENND2A, MCF2, NIPAL2, PDPN, KDR, NUDT8, LRP11, ACACB, RAPGEFL1, DIO2, GPC4, IL18, BMPER, S100A11, TNFRSF11B,
FKBP5, TBX3, ACVRL1, PNPLA3, FCGBP, PTGS2, CD274, DEPP1, GPC1, PPDPF, GPT, CRIP2, COL1A1, SLCO2B1, TNFRSF4, RPH3A, EAF2, FGFBP1, PLVAP, IL13RA2, NRP1, GASK1B, ANXA8, F2RL1, ADGRA2,
SERPINB5, PLIN4, CD34, IL33R, FAS, ZBTB47, FZD9, PIEZO1, ELN, LAMA4, TRIM35, C1QTNF1, USP35, PCDH18, FZD2, KCND1, ENG, DACT2, ESRP2, KCNJ5, CCL20, IL1R2, SRPX, ZC3H12D, PLCD4,
TLCD1, MAP7D2, CLEC3B, PLEK2, SH3GL2, WNT5A, LIPI, PRDM1, LMCD1, REM1, TIE1, SLC1A6, DAO, JDP2, ADIPOQ, SLC35F6, LRRC17, SNTA1, FGG, SCARA5, KANK4, ABHD12B, CYP4V2, ZC3H12A, CLMP,
COL5A1, TTC39A, RXFP3, PODXL, SDC4, RARRES2, HEYL, FKBP10, ASAP3, WASF1
